# UUGGGCU

Organism: Mus musculus
Source: miEAA, miRBase Seed family mature

microRNAs (1):
mmu-miR-7242-5p
